# Maffucci syndrome

Organism: Rattus norvegicus
Source: Rat Genome Database disease ontology annotations
Evidence codes: ISO sequence orthology

A syndrome characterized by the presence of multiple enchondromas (benign growths of cartilage) associated with multiple hemangiomas.

Genes annotated directly (4):
- Kdm4c (lysine demethylase 4C): ISO from ClinVar PMID:25741868
- Cdkn2a (cyclin-dependent kinase inhibitor 2A): ISO from ClinVar PMID:25741868
- Col2a1 (collagen type II alpha 1 chain): ISO from ClinVar PMID:25741868
- Idh1 (isocitrate dehydrogenase (NADP(+)) 1): ISO from ClinVar PMID:25741868

Identifier: DOID:0060221
Synonyms: multiple enchondromatosis, Maffucci type
Parent terms: is a syndrome; is a osteochondrodysplasia
